Etv6 (ets variant 6)
Mus musculus, TransmiR v3, ChIP-seq

Level 1: binding at a predicted promoter (14):
- mmu-mir-6769b
- mmu-mir-7065
- mmu-mir-187
- mmu-mir-6926
- mmu-mir-2861
- mmu-mir-6236
- mmu-mir-6955
- mmu-mir-101c
- mmu-mir-497b
- mmu-mir-151
- mmu-mir-3960
- mmu-mir-12206
- mmu-mir-707
- mmu-mir-7658

Level 2: binding at a promoter supported by high-throughput data (42):
mmu-mir-697, mmu-mir-6975, mmu-mir-423, mmu-mir-671, mmu-mir-6897, mmu-mir-6984, mmu-mir-186, mmu-mir-3098, mmu-mir-6998, mmu-mir-1896, mmu-mir-6988, mmu-mir-8094, mmu-mir-6967-2, mmu-mir-7064, mmu-mir-21a, mmu-mir-6946, mmu-mir-155, mmu-mir-7037, mmu-mir-219b, mmu-mir-7027, mmu-mir-7079, mmu-mir-7648, mmu-mir-3091, mmu-mir-877, mmu-mir-1930,
mmu-mir-207, mmu-mir-7663, mmu-mir-1949, mmu-mir-7069, mmu-mir-6905, mmu-mir-3473g, mmu-mir-7029, mmu-mir-6933, mmu-mir-142a, mmu-mir-3068, mmu-mir-3066, mmu-mir-7084, mmu-mir-6967-1, mmu-mir-1894, mmu-mir-7002, mmu-mir-3064, mmu-mir-7067
